Phalacrocorax carbo: curated Gene Ontology annotations
Source: UniProt-GOA
Evidence codes: ISS sequence or structural similarity

aryl hydrocarbon receptor complex (cellular component, GO:0034751)
- arnt 1 (Aryl hydrocarbon receptor nuclear translocator): part of, ISS

axon (cellular component, GO:0030424)
- N336_09395 (G-protein coupled receptors family 1 profile domain-containing protein): located in, ISS

brush border (cellular component, GO:0005903)
- N336_01788 (Vinculin): located in, ISS

cell body (cellular component, GO:0044297)
- N336_02273 (Actin, aortic smooth muscle): located in, ISS (part of mesenchymal stem cell)

cytoplasm (cellular component, GO:0005737)
- N336_04046 (Eukaryotic translation initiation factor 4E): located in, ISS
- N336_12683 (Histidine kinase/HSP90-like ATPase domain-containing protein): located in, ISS
- AHR 1 (Aryl hydrocarbon receptor): located in, ISS
- N336_02273: located in, ISS (part of mesenchymal stem cell)
- N336_11898 (Myoglobin): located in, ISS (part of pigmented layer of retina; part of outer plexiform layer of retina; part of retinal ganglion cell; part of camera-type eye photoreceptor cell)
- N336_02979 (Aquaporin-5): located in, ISS (part of crypt of Lieberkuhn of jejunum)

cytoskeleton (cellular component, GO:0005856)
- N336_07910 (Actin, cytoplasmic type 5): located in, ISS
- N336_07583 (Actin, cytoplasmic 1): located in, ISS

dense body (cellular component, GO:0097433)
- N336_07910: located in, ISS
- N336_07583: located in, ISS

extracellular region (cellular component, GO:0005576)
- N336_07786 (Prolactin): located in, ISS
- N336_12858 (Growth/differentiation factor 8): located in, ISS

filopodium (cellular component, GO:0030175)
- N336_02273: located in, ISS (part of mesenchymal stem cell)

focal adhesion (cellular component, GO:0005925)
- N336_05191 (Paxillin): located in, ISS
- N336_07910: located in, ISS
- N336_07583: located in, ISS

inner dense plaque of desmosome (cellular component, GO:0090637)
- N336_01788: located in, ISS

lamellipodium (cellular component, GO:0030027)
- N336_02273: located in, ISS (part of mesenchymal stem cell)

membrane (cellular component, GO:0016020)
- N336_01259 (Retinoid isomerohydrolase): located in, ISS

nucleus (cellular component, GO:0005634)
- N336_12683: located in, ISS
- N336_09403 (c-SKI SMAD4-binding domain-containing protein): located in, ISS
- AHR 1: located in, ISS

outer dense plaque of desmosome (cellular component, GO:0090636)
- N336_01788: located in, ISS

perikaryon (cellular component, GO:0043204)
- N336_09395: located in, ISS

perinuclear region of cytoplasm (cellular component, GO:0048471)
- N336_04046: located in, ISS

plasma membrane (cellular component, GO:0005886)
- N336_05191: located in, ISS
- N336_01788: located in, ISS
- N336_07910: located in, ISS
- N336_07583: located in, ISS
- N336_07635 (G-protein coupled receptors family 1 profile domain-containing protein): located in, ISS

stress fiber (cellular component, GO:0001725)
- N336_05191: located in, ISS

terminal web (cellular component, GO:1990357)
- N336_01788: located in, ISS

transcription regulator complex (cellular component, GO:0005667)
- N336_09403: part of, ISS
- arnt 1: part of, ISS

zonula adherens (cellular component, GO:0005915)
- N336_01788: located in, ISS

DNA binding, bending (molecular function, GO:0008301)
- N336_00488 (HMG box domain-containing protein): enables, ISS
- N336_08000 (High mobility group protein B3): enables, ISS

DNA-binding transcription factor binding (molecular function, GO:0140297)
- N336_04046: enables, ISS
- N336_09403: enables, ISS

G protein-coupled photoreceptor activity (molecular function, GO:0008020)
- N336_09395: enables, ISS

G protein-coupled receptor activity (molecular function, GO:0004930)
- N336_07635: enables, ISS

all-trans-retinyl-ester hydrolase, 11-cis retinol forming activity (molecular function, GO:0052885)
- N336_01259: enables, ISS

aryl hydrocarbon receptor binding (molecular function, GO:0017162)
- arnt 1: enables, ISS

bubble DNA binding (molecular function, GO:0000405)
- N336_00488: enables, ISS

calcium ion binding (molecular function, GO:0005509)
- N336_09237 (Troponin C, slow skeletal and cardiac muscles): enables, ISS

carbon monoxide binding (molecular function, GO:0070025)
- N336_11898: enables, ISS

cardiolipin binding (molecular function, GO:1901612)
- N336_01259: enables, ISS

choline O-acetyltransferase activity (molecular function, GO:0004102)
- N336_12611 (Choline O-acetyltransferase): enables, ISS

core promoter sequence-specific DNA binding (molecular function, GO:0001046)
- arnt 1: enables, ISS

enzyme binding (molecular function, GO:0019899)
- N336_04046: enables, ISS

eukaryotic initiation factor 4G binding (molecular function, GO:0031370)
- N336_04046: enables, ISS

four-way junction DNA binding (molecular function, GO:0000400)
- N336_00488: enables, ISS
- N336_08000: enables, ISS

nuclear receptor activity (molecular function, GO:0004879)
- AHR 1: enables, ISS

oxygen binding (molecular function, GO:0019825)
- N336_11898: enables, ISS

peptide hormone binding (molecular function, GO:0017046)
- N336_07635: enables, ISS

phosphatidylcholine binding (molecular function, GO:0031210)
- N336_01259: enables, ISS

phosphatidylserine binding (molecular function, GO:0001786)
- N336_01259: enables, ISS

protein domain specific binding (molecular function, GO:0019904)
- N336_09403: enables, ISS

protein heterodimerization activity (molecular function, GO:0046982)
- arnt 1: enables, ISS

protein homodimerization activity (molecular function, GO:0042803)
- N336_09403: enables, ISS

sequence-specific DNA binding (molecular function, GO:0043565)
- N336_09403: enables, ISS

supercoiled DNA binding (molecular function, GO:0097100)
- N336_00488: enables, ISS

transmembrane signaling receptor activity (molecular function, GO:0004888)
- N336_07635: enables, ISS

vinculin binding (molecular function, GO:0017166)
- N336_05191: enables, ISS

voltage-gated monoatomic ion channel activity (molecular function, GO:0005244)
- N336_12595 (Tyrosine-protein kinase receptor): enables, ISS

zinc ion binding (molecular function, GO:0008270)
- MT2 (Metallothionein): enables, ISS

DNA geometric change (biological process, GO:0032392)
- N336_00488: involved in, ISS
- N336_08000: involved in, ISS

absorption of visible light (biological process, GO:0016038)
- N336_00994 (Rhodopsin): involved in, ISS
- A7U1X7 (G-protein coupled receptors family 1 profile domain-containing protein): involved in, ISS

activation of GTPase activity (biological process, GO:0090630)
- N336_06142 (Syndecan): involved in, ISS

calcium-mediated signaling (biological process, GO:0019722)
- N336_07635: involved in, ISS

cellular response to light stimulus (biological process, GO:0071482)
- N336_09395: involved in, ISS

chondrocyte development (biological process, GO:0002063)
- N336_02377 (receptor protein serine/threonine kinase): involved in, ISS

endochondral bone morphogenesis (biological process, GO:0060350)
- N336_02377: involved in, ISS

light absorption (biological process, GO:0016037)
- N336_00994: involved in, ISS

mRNA stabilization (biological process, GO:0048255)
- N336_05746 (Glucagon / GIP / secretin / VIP family domain-containing protein): involved in, ISS

mesenchyme migration (biological process, GO:0090131)
- N336_02273: involved in, ISS

muscle cell proliferation (biological process, GO:0033002)
- N336_12858: involved in, ISS

negative regulation of DNA-templated transcription (biological process, GO:0045892)
- N336_09403: involved in, ISS

negative regulation of appetite (biological process, GO:0032099)
- N336_06925 (Glucagon / GIP / secretin / VIP family domain-containing protein): involved in, ISS

negative regulation of chondrocyte proliferation (biological process, GO:1902731)
- N336_02377: involved in, ISS

negative regulation of myoblast proliferation (biological process, GO:2000818)
- N336_12858: involved in, ISS

negative regulation of satellite cell differentiation (biological process, GO:1902725)
- N336_04166 (Glypican-1): involved in, ISS
- N336_06142: involved in, ISS
- N336_12858: involved in, ISS

negative regulation of skeletal muscle satellite cell proliferation (biological process, GO:1902723)
- N336_04166: involved in, ISS
- N336_06142: involved in, ISS
- N336_12858: involved in, ISS

phototransduction, visible light (biological process, GO:0007603)
- N336_09395: involved in, ISS

positive regulation of DNA-templated transcription (biological process, GO:0045893)
- AHR 1: involved in, ISS

positive regulation of cartilage development (biological process, GO:0061036)
- N336_02377: involved in, ISS

positive regulation of gene expression (biological process, GO:0010628)
- N336_02273: involved in, ISS (has input UniProtKB:E1C3A6)

positive regulation of protein localization to plasma membrane (biological process, GO:1903078)
- N336_06142: involved in, ISS

positive regulation of protein tyrosine kinase activity (biological process, GO:0061098)
- N336_06142: involved in, ISS

positive regulation of skeletal muscle satellite cell differentiation (biological process, GO:1902726)
- N336_04166: involved in, ISS

positive regulation of skeletal muscle satellite cell proliferation (biological process, GO:1902724)
- N336_04166: involved in, ISS

prolactin secretion (biological process, GO:0070459)
- N336_05746: involved in, ISS

protein sumoylation (biological process, GO:0016925)
- N336_02658 (Small ubiquitin-related modifier): involved in, ISS

proteoglycan biosynthetic process (biological process, GO:0030166)
- N336_02377: involved in, ISS

regulation of dendrite extension (biological process, GO:1903859)
- N336_12595: involved in, ISS

regulation of protein localization to plasma membrane (biological process, GO:1903076)
- N336_06142: involved in, ISS

response to antibiotic (biological process, GO:0046677)
- N336_12683: involved in, ISS

response to cold (biological process, GO:0009409)
- N336_12683: involved in, ISS

response to growth hormone (biological process, GO:0060416)
- N336_12611: involved in, ISS (occurs in cholinergic neuron; occurs in spinal cord)

response to heat (biological process, GO:0009408)
- N336_12683: involved in, ISS

response to lipopolysaccharide (biological process, GO:0032496)
- MT2: involved in, ISS

response to xenobiotic stimulus (biological process, GO:0009410)
- AHR 1: involved in, ISS
- arnt 1: involved in, ISS

skeletal muscle satellite cell migration (biological process, GO:1902766)
- N336_06142: involved in, ISS

wound healing, spreading of cells (biological process, GO:0044319)
- N336_06142: involved in, ISS
